# mitotic spindle

Organism: Rattus norvegicus
Source: Gene Ontology annotations
Aspect: cellular component
Evidence codes: IBA biological aspect of ancestor; IDA direct assay; IEA electronic annotation; ISO sequence orthology; ISS sequence or structural similarity

A spindle that forms as part of mitosis. Mitotic and meiotic spindles contain distinctive complements of proteins associated with microtubules.

Genes annotated directly (19):
- Cdc14a (cell division cycle 14A): is active in, IBA
- Ckap2l (cytoskeleton associated protein 2-like): is active in, IBA; IEA; ISO
- Clasp2 (cytoplasmic linker associated protein 2): colocalizes with, ISS | is active in, IBA | located in, ISO
- Eml1 (EMAP like 1): colocalizes with, IBA
- Eml2 (EMAP like 2): colocalizes with, ISS; IBA | located in, ISO
- Eml3 (EMAP like 3): colocalizes with, IBA | located in, IEA
- Eml4 (EMAP like 4): colocalizes with, IBA | located in, IEA; ISO
- Kifc1 (kinesin family member C1): is active in, IBA | located in, ISO
- Klhl22 (kelch-like family member 22): is active in, IBA | located in, ISS; ISO
- Knstrn (kinetochore-localized astrin/SPAG5 binding protein): is active in, IBA | located in, ISS; IEA; ISO
- Mapk1 (mitogen activated protein kinase 1): located in, ISS (existence overlaps mitotic prometaphase; existence overlaps mitotic metaphase)
- Nusap1 (nucleolar and spindle associated protein 1): is active in, IEA; ISO
- Poldip2 (DNA polymerase delta interacting protein 2): located in, IDA PMID:18843206
- Rangap1 (RAN GTPase activating protein 1): located in, IDA PMID:8978815
- Rps3l1 (ribosomal protein S3 like 1): located in, IEA
- Ska1 (spindle and kinetochore associated complex subunit 1): is active in, IBA | located in, ISS; IEA; ISO
- Spout1 (SPOUT domain containing methyltransferase 1): is active in, IBA | located in, ISO
- Tpx2 (TPX2, microtubule nucleation factor): is active in, IBA | located in, IEA; ISO
- Wnk1 (WNK lysine deficient protein kinase 1): is active in, ISS; ISO

Genes annotated directly: located in, ISO (42):
Nedd9, Ikbkg, Rmdn2, Spag5, Tubb4b, Nup62, Racgap1, Tubb4a, Aaas, Kat2a, Ccsap, Cdc27, Epb41, Efhc1, Tubb6, Fam161a, Tbl1x, Ncor1, Rtraf, Nudcd2, Diaph1, Rps3, Tbl1xr1, Atat1, Hdac3,
Aurka, Shcbp1, Mad2l1, Tubb2a, Cltc, Tbck, Capg, Tubb2b, Katnbl1, Map4, Dlgap5, Parp4, Klhl4, Dpysl2, Cdc16, Ckap2, Kif20a

Genes annotated directly: located in, IEA; ISO (29):
Tubb5, Map9, Birc6, Mad1l1, Tubb1, Neil2, Kif23, Pkp4, Nin, Ect2, Numa1, Kif22, Hepacam2, Katnal1, Camsap1, Sack1d, Lsm14a, Gem, Cenpe, Tubb3, Dcdc2a, Pkhd1, Tada3, Anapc7, Hecw2,
Yeats2, Tada2a, Trappc14, Cdc7

Genes annotated directly: located in, ISS; IEA; ISO (7):
Cul3, Cdk1, Dynll1, Nudc, Tppp, Flcn, Ska3

Genes annotated directly: located in, ISS; ISO (9):
- Agbl5 (AGBL carboxypeptidase 5)
- Mak (male germ cell-associated kinase)
- Limk2 (LIM domain kinase 2)
- Sirt2 (sirtuin 2)
- Golga2 (golgin A2)
- Tpr (translocated promoter region, nuclear basket protein)
- Ccdc117 (coiled-coil domain containing 117)
- Hnrnpu (heterogeneous nuclear ribonucleoprotein U)
- Cdc42 (cell division cycle 42)

Further genes annotated to more specific terms (48):
Haus8, Poln, Rmdn3, Haus3, Mapre1, Mapre3, Haus7, Kif20b, Map1s, Aurkb, Prc1, Lzts2, Aspm, Stag2, Kif18b, Stag1, Nsmce1, Cep295, Cttn, Haus4, Katna1, Haus2, Smc6, Cdk5rap2, Tubg1,
Bccip, Mapkbp1, Gpsm2, Kat5, Rmdn1, Misp, Haus1, Haus5, Map10, Haus6, Cntrl, Tnks, Rae1, Ik, Rcc2, Hsf1, Arhgef7, Smc1a, Plk1, Smc3, Git1, Kif18a, Dynlt3

Identifier: GO:0072686
Parent terms: is a spindle
Child terms with annotated genes: mitotic spindle astral microtubule (8); centralspindlin complex (3); mitotic spindle pole (38); mitotic spindle midzone (13); mitotic spindle microtubule (17)
